Organism: Homo sapiens
Source: Harmonizome dataset GeneRIF Biological Term Annotations
Set type: biological term
Association: gene-biological term associations from literature-supported statements describing functions of genes
Measurement: association by literature curation

Genes (17):
APOBEC3G, BRAF, BRDT, CYCS, NRAS, BRD3, BAX, BID, BRD4, CASP8, NFE2L2, RN7SK, MYC, IKBKB, BRD2, BCL2L11, H4C16

Gene list: bet
